KDM3A (Homo sapiens): relations recorded in curated interaction databases

KDM3A interacts with ACTC1 (BioGRID) [PMID 30890647]; AR (BioGRID) [PMID 16603237]; ARFGAP2 (BioGRID) [PMID 26344197]; ARPP19 (BioGRID) [PMID 26344197]; BTG3 (IntAct) [PMID 35914814]; CBX1 (BioGRID) [PMID 35271311]; CBX2 (IntAct/BioGRID) [PMID 21282530]; CBX3 (BioGRID) [PMID 34079125]; CBX4 (BioGRID) [PMID 21282530]; CUL3 (BioGRID) [PMID 35563538]; DDOST (BioGRID) [PMID 35271311]; ECPAS (BioGRID) [PMID 26344197]; EIF4H (BioGRID) [PMID 26344197]; ETV2 (BioGRID) [PMID 16619273]; GART (BioGRID) [PMID 26344197]; GFUS (BioGRID) [PMID 26344197]; GOLM2 (BioGRID) [PMID 33961781]; H3-3A (BioGRID) [PMID 36089195]; H3-3B (BioGRID) [PMID 36089195]; H3C1 (BioGRID) [PMID 36089195]; H3C10 (BioGRID) [PMID 36089195]; H3C11 (BioGRID) [PMID 36089195]; H3C12 (BioGRID) [PMID 36089195]; H3C13 (BioGRID) [PMID 16603237]; H3C14 (BioGRID) [PMID 16603237].
KDM3A interacts with H3C15 (BioGRID) [PMID 16603237]; H3C2 (BioGRID) [PMID 36089195]; H3C3 (BioGRID) [PMID 36089195]; H3C4 (BioGRID) [PMID 36089195]; H3C6 (BioGRID) [PMID 36089195]; H3C7 (BioGRID) [PMID 36089195]; H3C8 (BioGRID) [PMID 36089195]; HIF1A (BioGRID) [PMID 22645302, 28843785]; HUWE1 (BioGRID) [PMID 26279298]; IRF2BP1 (BioGRID) [PMID 26344197]; LAMA3 (BioGRID) [PMID 33961781]; MRTFA (BioGRID) [PMID 17991879]; MRTFB (BioGRID) [PMID 17991879]; MYC (BioGRID) [PMID 30415952]; MYCBP (IntAct/BioGRID) [PMID 24981860]; MYOCD (BioGRID) [PMID 17991879]; NAV3 (BioGRID) [PMID 33961781]; NUP43 (BioGRID) [PMID 37689310]; NUP50 (BioGRID) [PMID 34079125]; OST4 (BioGRID) [PMID 35271311]; PML (BioGRID) [PMID 34795231]; POLR2F (IntAct/BioGRID) [PMID 26496610]; PPP1CC (BioGRID) [PMID 30344098]; RASSF6 (IntAct/BioGRID) [PMID 26186194, 28514442, 33961781]; RBBP5 (BioGRID) [PMID 37689310].
KDM3A interacts with RBM15 (BioGRID) [PMID 17991879]; RIGI (BioGRID) [PMID 32513696]; RIPK2 (IntAct/BioGRID) [PMID 23455924]; RPS6KA5 (IntAct/DIP) [PMID 25535969]; RTRAF (BioGRID) [PMID 26344197]; SNRNP40 (BioGRID) [PMID 37689310]; STAT1 (IntAct/DIP) [PMID 25535969]; STAT6 (BioGRID) [PMID 26344197]; TCEAL1 (IntAct/BioGRID) [PMID 19615732, 26186194, 28514442, 33961781]; TERF2IP (BioGRID) [PMID 34079125]; TIPARP (BioGRID) [PMID 35439318]; TLE3 (BioGRID) [PMID 37689310]; TLK2 (IntAct) [PMID 33323470]; TNK2 (BioGRID) [PMID 25148682]; TTBK1 (BioGRID) [PMID 33961781]; VIRMA (BioGRID) [PMID 29507755].